# Unigene56159

Organism: Homo sapiens
Source: LncTarD

Negatively regulated targets (1):
- miR-194-5p: Glioblastoma, sponge, cell proliferation(+);cell invasion(+); PMID 31789416
